# propionic acidemia

Organism: Homo sapiens
Source: Alliance of Genome Resources disease annotations
Evidence codes: IAGP association of genotype and phenotype; IEA electronic annotation

An organic acidemia that involes a nonfunctional propionyl CoA carboxylase affecting conversion of amino acids and fats into sugar for energy.

Associated genes (3):
- B3GAT2 (beta-1,3-glucuronyltransferase 2): implicated via orthology, IEA based on glct-3 (Cel)
- PCCA (propionyl-CoA carboxylase subunit alpha): implicated, IAGP | implicated via orthology, IEA based on Pcca (Mmu), pcca-1 (Cel)
- PCCB (propionyl-CoA carboxylase subunit beta): implicated, IAGP

Identifier: DOID:14701
Synonyms: hyperglycinemia with ketoacidosis and leukopenia; ketotic glycinemia; ketotic glycinemias; ketotic hyperglycinemia; ketotic hyperglycinemias; ketotic II glycinemia
Parent terms: is a organic acidemia; is a amino acid metabolic disorder
